# GOCC_MALE_PRONUCLEUS

Organism: Homo sapiens
Source: MSigDB 2026.2.Hs, GO cellular component

male pronucleus

Members (6):
CCNA2, METTL23, RIF1, STPG4, TBP, TET3

Exact source: GO:0001940
